GO term: polyamine transmembrane transport
Species: Canis lupus familiaris
Database: Gene Ontology annotations
Description: The process in which a polyamine macromolecule is transported across a membrane.
Identifier: GO:1902047
Parent terms: is a polyamine transport; is a transmembrane transport
Child terms with annotated genes: spermine transmembrane transport (1); spermidine transmembrane transport (2)
Aspect: biological process
Evidence codes: IBA biological aspect of ancestor; IEA electronic annotation

Genes annotated directly (6):
- SLC45A4 (solute carrier family 45 member 4): involved in, IEA
- ATP13A4 (ATPase 13A4): involved in, IBA; IEA
- ATP13A3 (ATPase 13A3): involved in, IEA
- ATP13A5 (ATPase 13A5): involved in, IBA; IEA
- ATP13A2 (ATPase cation transporting 13A2): involved in, IBA; IEA
- SLC18B1 (solute carrier family 18 member B1): involved in, IEA

Further genes annotated to more specific terms (2):
POU2F2, SLC22A1
